Set: cannabinoid
Species: Homo sapiens
Database: Harmonizome dataset GeneRIF Biological Term Annotations
Description: A diverse group of pharmacologically active secondary metabolite characteristic to Cannabis plant as well as produced naturally in the body by humans and animals. Cannabinoids contain oxygen as a part of the heterocyclic ring or in the form of various functional groups. They are subdivided on the basis of their origin. (Chemical Entities of Biological Interest Ontology, CHEBI_67194)
Set type: biological term
Association: gene-biological term associations from literature-supported statements describing functions of genes
Measurement: association by literature curation

Genes (33):
- PPARA (peroxisome proliferator activated receptor alpha)
- TRPA1 (transient receptor potential cation channel subfamily A member 1)
- GNA15 (G protein subunit alpha 15)
- HBA1 (hemoglobin subunit alpha 1)
- GNAI1 (G protein subunit alpha i1)
- APP (amyloid beta precursor protein)
- CNR1 (cannabinoid receptor 1)
- RAP1A (RAP1A, member of RAS oncogene family)
- IL6 (interleukin 6)
- GPR18 (G protein-coupled receptor 18)
- DISC1 (DISC1 scaffold protein)
- HCRTR1 (hypocretin receptor 1)
- KCNA5 (potassium voltage-gated channel subfamily A member 5)
- MAPK14 (mitogen-activated protein kinase 14)
- ARRB1 (arrestin beta 1)
- ARRB2 (arrestin beta 2)
- MAPK1 (mitogen-activated protein kinase 1)
- TNF (tumor necrosis factor)
- GPR35 (G protein-coupled receptor 35)
- ADORA2A (adenosine A2a receptor)
- DRD2 (dopamine receptor D2)
- PSEN1 (presenilin 1)
- OPRM1 (opioid receptor mu 1)
- GPR55 (G protein-coupled receptor 55)
- PTGS2 (prostaglandin-endoperoxide synthase 2)
- HCRTR2 (hypocretin receptor 2)
- CNR2 (cannabinoid receptor 2)
- RAP1GAP (RAP1 GTPase activating protein)
- HCRT (hypocretin neuropeptide precursor)
- MAPK3 (mitogen-activated protein kinase 3)
- FAAH (fatty acid amide hydrolase)
- ALOX15 (arachidonate 15-lipoxygenase)
- GNA11 (G protein subunit alpha 11)
